Organism: Caenorhabditis elegans
Source: WormBase anatomy annotations

Genes expressed here (4):
- attf-4 (AT hook-containing protein attf-4): WBPaper00040986
- pes-1 (Forkhead box protein pes-1): WBPaper00001926
- lin-39 (Homeobox protein lin-39): WBPaper00040986
- fkh-2 (Forkhead box protein fkh-2): WBPaper00004461

Structure: Dpppp
embryonic cell
Identifier: WBbt:0006329
Parent terms: is a embryonic cell
